Organism: Homo sapiens
Source: miEAA, miRTarBase mature

microRNAs (30):
hsa-miR-1226-3p, hsa-miR-1249-5p, hsa-miR-149-3p, hsa-miR-197-3p, hsa-miR-23b-3p, hsa-miR-2467-3p, hsa-miR-3179, hsa-miR-3202, hsa-miR-4476, hsa-miR-4510, hsa-miR-4525, hsa-miR-4716-3p, hsa-miR-4728-5p, hsa-miR-4733-3p, hsa-miR-5010-5p, hsa-miR-5588-3p, hsa-miR-6124, hsa-miR-6127, hsa-miR-6129, hsa-miR-6130, hsa-miR-6133, hsa-miR-6507-3p, hsa-miR-6785-5p, hsa-miR-6794-5p, hsa-miR-6797-5p,
hsa-miR-6873-5p, hsa-miR-6876-5p, hsa-miR-6883-5p, hsa-miR-766-5p, hsa-miR-92a-3p

microRNA set: SNU13
